WP272 Blood Clotting Cascade
Homo sapiens, miEAA, miRWalk Pathways mature

microRNAs (26):
hsa-miR-204-5p, hsa-miR-16-5p, hsa-miR-145-5p, hsa-miR-193b-3p, hsa-miR-155-5p, hsa-miR-215-5p, hsa-miR-30c-5p, hsa-miR-21-5p, hsa-miR-409-3p, hsa-miR-301a-3p, hsa-miR-224-5p, hsa-miR-23b-3p, hsa-miR-9-5p, hsa-miR-335-5p, hsa-miR-1-3p, hsa-miR-26b-5p, hsa-miR-124-3p, hsa-miR-99a-5p, hsa-miR-138-5p, hsa-miR-29a-3p, hsa-miR-143-3p, hsa-let-7b-5p, hsa-miR-144-3p, hsa-miR-192-5p, hsa-miR-29c-3p,
hsa-miR-29b-3p
